# oxalate transport (GO:0019532)

Organism: Danio rerio
Source: FishEnrichr library GO Biological Process 2018
Set type: genes annotated to a Gene Ontology biological process

Genes (9):
- si:ch211-117c9
- slc26a1 (solute carrier family 26 member 1)
- slc26a10 (solute carrier family 26 member 10)
- slc26a2 (solute carrier family 26 member 2)
- slc26a3.1 (solute carrier family 26 member 3)
- slc26a4 (solute carrier family 26 member 4)
- slc26a5 (solute carrier family 26 member 5)
- slc26a6.1 (solute carrier family 26 member 6, tandem duplicate 1)
- slc26a6l1 (solute carrier family 26 member 6, like 1)
